Anterior Diaphragmatic Hernia
Homo sapiens, Rat Genome Database disease ontology annotations

Identifier: DOID:9000835
Synonyms: Diaphragmatic hernia 5, X-linked; DIH5
Parent terms: is a congenital diaphragmatic hernia
Evidence codes: IAGP association of genotype and phenotype

Genes annotated directly (1):
- PLS3 (plastin 3): IAGP from OMIM; IAGP from ClinVar PMID:25741868; IAGP from ClinVar PMID:28492532
